# Basal cell carcinoma multiple

Organism: Homo sapiens
Source: Enrichr library Rare Diseases GeneRIF ARCHS4 Predictions
Set type: genes associated with a disease
Resource: https://www.ncbi.nlm.nih.gov/gene/about-generif

Genes (200):
ERF, ADAM15, SCAF1, AKT1S1, NACC1, CD151, TM9SF3, ABCC1, FLII, EIF3B, DAPK3, AP3D1, PTPA, ZDHHC5, HYOU1, DAG1, HNRNPUL1, SEPTIN9, SEC16A, PTPN23, VCP, SZRD1, CDC42BPB, MLEC, PRPF8,
PLXNB2, PIEZO1, DLST, LAMB2, LAMC1, ARHGEF11, PCNX3, KHSRP, MINK1, MYO1E, PHRF1, PERP, STRN4, BLTP2, TAOK2, SLC39A7, ZC3H7B, ATN1, RARG, NOMO1, NFE2L1, NCOR2, JUP, SENP3, ANAPC2,
SH3BP4, LASP1, GATAD2A, FAM168B, SLC4A2, FUBP3, SDC1, HNRNPL, GCN1, SCRIB, TPD52L2, SURF4, ANKRD52, ITPR3, FLNB, SERINC2, CLUH, TMEM63B, SERPINH1, PKP3, SACK1H, YAP1, LMNA, EIF4G1, SH3PXD2A,
FBXL19, KDM5C, CCAR2, IRS1, CLPTM1, MGAT4B, PTPRK, MYO1B, BAG6, TBC1D9B, UPF1, LRRC59, NIBAN2, U2AF2, SFN, CAPN1, ITGB1, FKBP10, CERS2, SLC7A1, PRRC2A, GTF3C1, KIF1C, SMURF1, NHSL3,
ISY1-RAB43, FLNA, ABL1, SLC12A4, UBE3C, P4HB, CANT1, TRAF7, CALR, TPM4, SUPT6H, PTBP1, MAPKAPK2, APH1A, BCAR1, CENPB, CIC, YKT6, CNOT12, PLCB3, SDF4, GANAB, FAM120A, HDGF, GJB3,
PLXNA1, SHC1, HMGXB3, MYH9, CEP170B, CTNNA1, ACTN1, GPR107, ERGIC1, PKM, PIP5K1A, CYFIP1, INF2, HUWE1, MICALL1, NELFB, ITGB5, ATRN, CCND1, SEC61A1, HDLBP, ARHGAP35, SNX33, NOP9, SEMA3F,
INTS1, RAI1, CLTC, GBF1, VAV2, MYO1C, SLC27A4, UBE2Z, KIRREL1, GNB2, GPC1, MOGS, SACK1G, PRKCSH, CTNND1, TRIM28, LAMP1, CHPF, WDR1, DVL3, SELENON, NECTIN1, NDST1, NOTCH2, PTK7,
CAPNS1, ACTN4, MYOF, CARM1, DSP, EPHB4, RAB35, GALNT2, INPPL1, IRF6, CHPF2, RAD23B, DDB1, RRBP1, GIPC1, BCL9L, SMG5, MPRIP, POFUT2, UBA1, LMNB2, ACIN1, AKT1, GRINA, SLC9A1
